Gene list: Desmoplastic Melanoma
Species: Homo sapiens
Database: Harmonizome dataset DisGeNET Gene-Disease Associations
Link: https://www.disgenet.org/browser/0/1/0/C1333280
Set type: disease
Association: gene-disease associations curated from genetic association studies
Measurement: genetic association by data aggregation from genome-wide association and other genetic association studies

Genes (18):
BCAT1, BDNF, BRAF, CD274, CDKN2A, CLU, KIT, MDM2, MXI1, NCAM1, NF1, NFKBIE, PDCD1, RET, S100A1, S100B, SOX10, TP53
